microRNA set: SV2B
Species: Homo sapiens
Database: miEAA, miRTarBase mature

microRNAs (44):
hsa-miR-223-5p, hsa-miR-603, hsa-miR-329-3p, hsa-miR-574-5p, hsa-miR-647, hsa-miR-190a-3p, hsa-miR-6867-5p, hsa-miR-3924, hsa-miR-6071, hsa-miR-4441, hsa-miR-211-3p, hsa-miR-5011-5p, hsa-miR-6848-3p, hsa-miR-27b-5p, hsa-miR-8077, hsa-miR-8485, hsa-miR-93-3p, hsa-miR-1266-5p, hsa-miR-7160-5p, hsa-miR-4789-5p, hsa-miR-6754-5p, hsa-miR-4803, hsa-miR-4663, hsa-miR-4270, hsa-miR-4518,
hsa-miR-520d-5p, hsa-miR-8066, hsa-miR-3130-3p, hsa-miR-3692-5p, hsa-miR-6728-3p, hsa-miR-604, hsa-miR-26b-5p, hsa-miR-524-5p, hsa-miR-297, hsa-miR-6762-3p, hsa-miR-4790-3p, hsa-miR-3664-3p, hsa-miR-567, hsa-miR-4714-3p, hsa-miR-6842-3p, hsa-miR-6716-5p, hsa-miR-3941, hsa-miR-362-3p, hsa-miR-6843-3p
